Organism: Mus musculus (genes given as human orthologs)
Source: Harmonizome dataset MPO Gene-Phenotype Associations
Set type: phenotype
Association: gene-phenotype associations from phenotyping studies of knockout mice
Measurement: association by various assays depending on phenotype

Genes (26):
- AGRN (agrin)
- ALS2 (alsin Rho guanine nucleotide exchange factor ALS2)
- BCL2 (BCL2 apoptosis regulator)
- CFL2 (cofilin 2)
- CISD2 (CDGSH iron sulfur domain 2)
- FOXJ3 (forkhead box J3)
- HBA1 (hemoglobin subunit alpha 1)
- HSPG2 (heparan sulfate proteoglycan 2)
- ITGA7 (integrin subunit alpha 7)
- LEP (leptin)
- MB (myoglobin)
- MYH1 (myosin heavy chain 1)
- MYH4 (myosin heavy chain 4)
- MYOZ1 (myozenin 1)
- MYOZ2 (myozenin 2)
- NR1D1 (nuclear receptor subfamily 1 group D member 1)
- PPP3CA (protein phosphatase 3 catalytic subunit alpha)
- PPP3CB (protein phosphatase 3 catalytic subunit beta)
- SCYL1 (SCY1 like pseudokinase 1)
- SELENON (selenoprotein N)
- SLC2A4 (solute carrier family 2 member 4)
- SMTNL1 (smoothelin like 1)
- SSPN (sarcospan)
- TRIM32 (tripartite motif containing 32)
- WFIKKN1 (WAP, follistatin/kazal, immunoglobulin, kunitz and netrin domain containing 1)
- WFIKKN2 (WAP, follistatin/kazal, immunoglobulin, kunitz and netrin domain containing 2)

Gene set: abnormal skeletal muscle fiber type ratio
deviation from the standard ratios of fiber types in a given skeletal muscle compared to control samples (Mammalian Phenotype Ontology, MP_0009409)
Link: http://www.informatics.jax.org/searches/Phat.cgi?id=MP:0009409
